Organism: Drosophila melanogaster
Source: Alliance of Genome Resources curated wild-type expression

Genes expressed here (5):
- btl (breathless): (embryonic stage 12, in situ reporter) PMID:1325393
- l(1)sc (lethal of scute): (embryonic stage 11, immunohistochemistry) PMID:21558367
- MsR1 (Myosuppressin receptor 1): (embryonic stage 16, RNA in situ) PMID:23010511; (embryonic stage 17, RNA in situ) PMID:23010511
- MsR2 (Myosuppressin receptor 2): (embryonic stage 16, RNA in situ) PMID:23010511; (embryonic stage 17, RNA in situ) PMID:23010511
- per (period): (embryonic stage 16, RNA in situ) PMID:23010511; (embryonic stage 17, RNA in situ) PMID:23010511

Structure: VUM6 interneuron
Most posterior of the three ventral unpaired median interneurons in each neuromere of the embryonic/larval ventral nerve cord midline (Wheeler et al., 2008). It develops from the posterior (MP6) VUM precursor (Wheeler et al., 2008).
Identifier: FBbt:00001598
Synonyms: iVUM6; VUM interneuron 3; VUM6 neuron
Parent terms: is a larval VUM interneuron
